Organism: Homo sapiens
Source: GenCC gene-disease validity submissions

Genes (1):
- HNF1B (HNF1 homeobox B): supportive (autosomal dominant, Orphanet) PMID:33305128

Disease: medullary sponge kidney
Identifier: MONDO:0015268
